# cystathioninuria

Organism: Danio rerio
Source: Alliance of Genome Resources disease annotations
Evidence codes: IEA electronic annotation; TAS traceable author statement

An amino acid metabolic disorder that is characterized by elevated plasma and urinary cystathionine levels that has material basis in autosomal recessive inheritance of homozygous or compound heterozygous mutation in the gene encoding cystathionine gamma-lyase (CTH) on chromosome 1p31.

Associated genes (2):
- cth (cystathionase (cystathionine gamma-lyase)): implicated via orthology, IEA based on CTH (Hsa)
- cthl (cystathionase (cystathionine gamma-lyase), like): implicated via orthology, IEA based on CTH (Hsa), Cth (Mmu) | implicated, TAS PMID:38334606

Identifier: DOID:0090142
Synonyms: cystathionase deficiency; cystathione gamma-lyase deficiency syndrome; gamma-cystathionase deficiency
Parent terms: is a autosomal recessive disease; is a amino acid metabolic disorder; is a hyperhomocysteinemia
